Organism: Arabidopsis thaliana
Source: Gene Ontology annotations
Aspect: molecular function
Evidence codes: IDA direct assay

Genes annotated directly (1):
- AAT1 (amino acid transporter 1): enables, IDA PMID:8618839

GO term: L-valine transmembrane transporter activity
Enables the transfer of L-valine from one side of a membrane to the other. L-valine is 2-amino-3-methylbutanoic acid.
Identifier: GO:0005304
Parent terms: is a neutral L-amino acid transmembrane transporter activity; is a L-amino acid transmembrane transporter activity; is a branched-chain amino acid transmembrane transporter activity
